# dTMP kinase activity

Organism: Mus musculus
Source: Gene Ontology annotations
Aspect: molecular function
Evidence codes: IBA biological aspect of ancestor; IDA direct assay; IEA electronic annotation; ISO sequence orthology

Catalysis of the reaction: dTMP + ATP = dTDP + ADP.

Genes annotated directly (2):
- Cmpk2 (cytidine/uridine monophosphate kinase 2): enables, ISO; IEA
- Dtymk (deoxythymidylate kinase): enables, IDA PMID:8845311; IEA; IBA; ISO; 1 more

Identifier: GO:0004798
Synonyms: thymidylate kinase activity
Parent terms: is a deoxynucleoside phosphate kinase activity, ATP as phosphate donor
